# CHD7 (chromodomain helicase DNA binding protein 7) (part 2 of 6)

Organism: Homo sapiens
Source: GTRD 20.06
Method: at least one ChIP-seq meta-cluster of the factor in the promoter, -1000 to +100 bp from the transcription start site

Bound genes, continued:
ATG16L1, ABCA5, HEMK2, CDK15, SPAG17, TOM1L2, TRIM65, HIPK3, METRN, BMI1, H2BC13, DAW1, ARPP21-AS1, LMCD1, NRSN2-AS1, MIR4727, RHOBTB3, ENSG00000259251, AL157813.1, ZBTB3, AC040904.1, NTPCR, USF1, UBQLN4, OTX2,
NABP1, ENSG00000242136, TBL1X, LRRN1, CCDC66, RASL11A, TBCC, ZNF579, ENSG00000262001, MX1, ENSG00000254308, AC092132.1, ZNF710-AS1, AC010997.3, FAM86C2P, ACP1, MARCHF7, CHIC2, IGF2BP2-AS1, SIRAL1, MYC, RNASEH1, LAMB1, ESS2, ENSG00000177337,
NR1H5P, SNRPD3, DNAJC10, ENSG00000256248, TMEM50A, ENSG00000249307, MIR6076, EPHA7, SH3D19, VIM, TTC28, SLC39A7, AC011603.3, TMPRSS7, AC117383.1, HHIPL2, MED18, ZNF148, SULF2, UBE2V1, RNU6-92P, GEMIN6, RRAGC, PDPK1, KCNG3,
CLASP2, TMEM215, ENSG00000235159, AKIP1, MCUB, XPR1, MIR3139, STAB1, DDX5, C9orf43, BCL2L11, SPMIP5, BIN1, TCF12, TARS1, WNT16, ENSG00000234062, ENSG00000260338, SNORD13, GAK, SLC38A2, ENSG00000254554, RAB3IP-DT, WDR76, CRTC1P1,
BISPR, ENSG00000255533, SPMIP3, GTPBP4, ATG14, TIPARP, AC008808.1, ING1, HIP1, LAMP3, NCAPG, DENR, ENSG00000238029, BMP5, TOGARAM2, MT-TI, RNF146, LMOD1, ENSG00000240535, SULF1, RHBDF1, CCNB3, EME1, ENSG00000217801, AC096666.1,
NDUFV3, ABCB7, ENSG00000244541, AL162258.2, HTATSF1, CREB3L1, CNTNAP3B, C14orf132, TPST2, CA5BP1, AC009133.2, MAPK9, ENSG00000228082, SNHG16, ZNRF1, MAST2, AC005394.1, TMEM54, C19orf38, LRPAP1, AC073311.1, AP3S2, DCN, APBB1, LINC02987,
ZDHHC1, CTF1, DDX24, GATA6, SNORD48, POLR1F, RAB11FIP1, FASTKD4, ENSG00000271618, MIR301A, ENSG00000241439, MIR5695, NOTCH1, KRABD3, CNNM2, WSCD2, ABR, ZMAT4, ENSG00000268222, INSM1, MTUS1, ATP1A2, ENSG00000280040, RBM14-RBM4, C1QTNF9,
PARP1, PLAUR, BBX, RPS20P29, FAM81B, SLC30A5, NHLH1, ZNF248, AC005828.3, DPF1, C10orf88, ENSG00000251605, AC013546.1, DBX2, DHX16, USP39, PNPLA6, SLC25A18, DDHD1, LINC02112, ENSG00000205488, AC243585.2, DDIT3, IPO13, RPL7P30,
TPRA1, PLAU, GDF5, CRISPLD2, TGFB1, CCDC82, MED1, TCN2, TLCD4-RWDD3, LOXL1-AS1, TIGD4, CLIC6, DTWD2, AC011466.1, LARGE1-AS1, LINC01284, AGO3, ENSG00000232848, CYB5D1, COL19A1, BX323046.1, COMMD2, SDC4, SKA3, STARD9,
PTENP1-AS, PGM2, ANKRD42, ARSL, TMEM25, TNFAIP3, ZCCHC12, MT-CO1, CLDN4, SH3BGRL, ENDOD1, ENSG00000215296, ENSG00000263748, OR8Q1P, TRIM21, TBCD, CLSTN1, DMTF1, EPHB1, USP49, QRICH1, ENSG00000273701, AC004522.3, ENSG00000269514, ENSG00000242147,
TP53, PIGP, CCDC172, PCDH19, MTCYBP10, ENSG00000251529, ENSG00000237879, TMEFF2, ENSG00000279086, ACSS3, ERCC6, SYT2, NOL4L-AS1, LFNG, MIR4733, SNORD24, ENSG00000245768, MIR5700, ERCC5, LPAR6, EPS8, AP006287.2, NTMT2, MFN2, C7orf33,
AL034548.1, LRRC7, DAAM2, MIDEAS, PKP4, PTPRH, RAB11A, MYMK, ENSG00000148362, MTERF4, AC010504.1, ZFP36, LINC01144, TMEM87B, AATF, TBC1D12, TBX3, ABHD17A, SNRNP27, C2, ENSG00000225885, SLC39A11, ENSG00000255390, FHOD3, AC073283.2,
AL136309.4, ZNF35, NLRP1, MIR4437, SCARNA2, SKOR1, DNM3, ENSG00000280129, RUBCN, SLC51A, EFCAB6, SLC60A2-DT, ENSG00000226803, ENSG00000257830, GNG4, NOL9, CREB5, CPXM2, IGLV2-18, ASB2, LINC00472, SF3A3, ENSG00000271086, ENSG00000270591, ENSG00000269172,
MYBPC2, CZIB, RADIL, XTBD1P3, KEAP1, ENSG00000267582, CRYZL2P-SEC16B, AC022167.1, RNA5SP532, PIGG, AC140118.1, LOC105369167, VLDLR-AS1, STK36, CCDC169-SOHLH2, SIX4, ANP32B, RNF166, TTC7A, TMEM229B, ENSG00000256681, TM2D2, ACOT12, AC009271.1, SLC7A8,
KRT87P, RNF216P1, ENTPD1-AS1, DPY19L1, OPRM1, ENSG00000279742, ENSG00000224040, PUM3, LMX1B, NBN, NUDT16-DT, ENSG00000276015, ENSG00000166104, PSMA8, LRRC69, AL645941.1, ENSG00000234535, HTR2C, LRR1, ZNF654, CNIH3, AC108751.4, ENSG00000258704, ACSS1, SLC5A2,
CCDC97, ENSG00000254103, EDIL3-DT, AC003982.1, EME2, ITGB1-DT, CARHSP1, KRT17, E2F8, RNA5SP363, PITPNC1, IMP3P2, WDR19, RNU6-304P, TTC21B, ASB16, MAGOH-DT, GRHL2, CLDN10, NEDD4L, OCIAD1, ENSG00000227852, METTL23, TNFRSF21, LINC03065,
PCNX2, SYCE1L, MITF, AC145625.1, PGF, NUF2, ABCA4, DYRK2, SALL1, ENSG00000267654, IL12RB1, GABRB3, CLCF1, CROCCP3, THAP1, RAB5A, SEC24C, PCSK7, ERVK3-1, PALM3, ENSG00000259675, PDPN, RBM28, MAP1LC3B2, ENSG00000278972,
ITLN2, CCDC88A, OAZ1, HNRNPLL, RNU7-2P, BUD13, ABCA13, UGT3A2, ENSG00000274732, GREM1, LOC124904890, CXXC5-AS1, BRMS1, ADAT3, ATP6V0E2, CDH26, CRHR2, SLC9A1, AP003064.2, ENSG00000214743, AFG3L2, MPPE1, ENSG00000256725, ENSG00000227482, KRTAP5-14P,
BMS1P4-AGAP5, MTHFD1L, ENSG00000270699, MPP7, ITPR2, CDR2-DT, GNE, ARHGAP19, RAD23B, LDLRAP1, AL161729.1, ENSG00000253455, MECP2, ENSG00000233672, FANCB, TRAF7, LINC02299, SNX3, AC008115.1, SLC1A4, C1orf116, CAGE1, DPP9, CBR4, ENSG00000261227,
ENSG00000254286, REN, NUDT4, LINC02372, DHRS13, CPM, ENSG00000228750, ILDR2, BSG, TMA7B, BBC3, UNKL, SPICP4, TMEM14B-DT, MED30, ENSG00000272967, TRMT61B, SLFN5, ENSG00000260927, DBF4, CHFR, OLFML2A, ENSG00000279093, KNSTRN, SLC10A4,
GREB1, NUP50, TTC23L-AS1, E2F7, RAI1, AP5M1, GNG8, LINC01780, DAGLB, AL133481.1, EIF4G2, LIPT2-AS1, ZSWIM3, LOC100422399, STK32A, TRAV36DV7, ASXL1, LINC02851, ENSG00000233684, ADGRL4, DYNLRB1, XKRX, VPS36, UGDH, TNK1,
DNAH2, JAM3, LENG8, ENSG00000255958, ENSG00000213981, APLN, LOC105370024, ENSG00000269303, RPS27AP4, N4BP2, AC016687.2, ATXN7L1, RN7SKP11, FLVCR1-DT, ENSG00000234352, TTC36-AS1, PYROXD2, FAM114A2, LOC100422641, ENSG00000260887, PRRC2A, DAO, ANKRD60, CMKLR2, GBP5,
AXL, ENSG00000231544, GDA, MAP2, PPIB, ST6GALNAC4P1, TBC1D22B, COPS7B, DNASE2, TNKS2-DT, ATF1, ST6GAL1, LGALS12, PITPNB, NDRG1, METAP1D, MAGOHB, DDX47, GPM6A-AS1, MYO16, TUBB4A, ZHX1, CBX3P2, BANF2, AP001972.4,
UPP2, SH3RF2, MAP6D1, DARS1-AS1, ZNF782, DNAJA3, LOC124906551, TTK, TRIB1, MBD5, COX7A1, ENSG00000231369, ENSG00000279711, ENSG00000227857, MEDAG, EDEM1, ENSG00000145979, ENSG00000280032, TRIM25, CEP350, ENSG00000279161, ENSG00000258111, LIMD1, KLHL32, RPS27P30,
WDR70, ENSG00000261459, RCC1, LEMD1-AS1, LOC112268136, CHODL, GHRLOS, OLR1, ENOX2, MYH14, GRSF1, ENSG00000282501, TMEM127, PDS5A, SSH1, SMIM20, TMEM178A, PGBD1, DUSP16, FREM2, ENSG00000231292, DUOX2, SC5D, RBM39, MIR4803,
FMC1, ENSG00000251209, MIR1289-1, HPGD, NUP43, TRAPPC13, ENSG00000261635, FAS, TRNP1, DLX2-DT, GRIK4, HNRNPL, CPA1, CADM1, CYCSP5, ATP8A1, LOC105376060, ENSG00000249650, ENSG00000250938, IL10RA, ANP32A, METTL27, CXCL5, EBF2, SMARCC2,
MTIF2, AC135371.1, AC027449.1, RAB14, OTX2-AS1, ZNF202, ARL8B, ACVRL1, ENSG00000234614, ENSG00000259788, NINJ2, SPATS2, APH1A, RPS10-NUDT3, NR2C2, GFPT2, AC117465.1, CCDC192, ENSG00000272869, SLC35E4, MT-ND6, ENSG00000279164, GTF2A1-AS1, PKN2-AS1, DSCAML1,
RAB2A, WEE1, AC068418.1, CTPS1, HES2, APEX1, MIRLET7IHG, AC007686.2, AL357078.1, KCTD15, POLN, AP001372.1, RN7SKP223, SEPTIN4, TUT4, ENSG00000251161, ZNF385A, ZNF253, FBN1-DT, HLA-V, SPRY2, DENND4B, CCDC137, PPP1R36, KAT2B,
SLC25A12, RSBN1L, MRPL44, MYOM1, MIR181B2, CROT, DCUN1D1, PPM1D, CSPG5, C18orf54, TSACC, MSI2-AS1, FAM177B, SRSF2, MIR1249, ENSG00000266929, PAX9, GET1, DOC2A, FGGY, VPS26C, ENSG00000205794, AC005225.2, SH3TC1, ANO10,
MIR23A, ARNT2-DT, COPS6, MTLN, REXO2, FADD, CRIM1-DT, MIR146B, ENSG00000251015, ST18, ENSG00000232115, SEMA4A, AC027801.3, GRP, C22orf31, CHEK1, C6orf52, CNOT8, MT1G, AL050402.1, RIF1, ANK3, LINC02404, KCNN2, Metazoa_SRP,
RAD52, EEF2, ENSG00000267280, KNTC1, IL6ST, DTNB, SLC20A2, ENSG00000250634, NDST4, PDXDC2P-NPIPB14P, MAPKBP1, TIMP4, CEP43, SEPTIN5, ENSG00000236658, POLR3E, LIX1L-AS1, CAMSAP2, FDPS, MEIS1, FZD4-DT, DAB2IP, ASTL, SIAH2, AP2B1,
C2orf92, AL096869.3, AC022034.4, SLC67A1, KLK10, RN7SKP276, NAGPA-AS1, FGF18, PPME1, ENSG00000142539, NFKBID, AC118553.1, MIR3686, ENSG00000279650, LGALSL, HOXD11, C1orf87, AC019349.1, PPP6R3, DLG1, KCTD8, CD300LD-AS1, MARVELD2, ENSG00000224093, AL445490.1,
ENSG00000264443, LHFPL1, ENSG00000224908, DCP1A, JAML, C2orf15, CBLL1, PDE5A, ENSG00000240338, ENSG00000272645, CDC42BPB, PCDH10-DT, LOC107985792, AC245519.1, HERC2, ANKDD1B, ZBED3-AS1, LY6G6D, OXTR, DGKI, ENSG00000280154, AC083801.2, AL391704.2, ARHGAP30, SIL1,
CA7, ZC2HC1A, MAPDA, DLX6, ENSG00000255432, ENSG00000253507, MGAT4C, CEP250, AL365356.1, SKAP1, KCNH1, RPL29, ENSG00000262302, ANKUB1, SLC30A4, HS6ST2, SEPTIN1, SSBP1, IFT172, IGKV6D-41, CHD1L, LOC124903587, NME1, NENFP3, SYT9,
FAM169A, PKP1, DLGAP4, AC116667.1, CFAP77, AC025165.5, ENSG00000230992, UBE2H, CCNO, FRMD4B, LRRFIP2, ENSG00000239500, TMEM95, AL162171.1, PTK2, FRRS1, MANEA-DT, ENSG00000279845, ZNF705A, FBXO34, AGTPBP1, RPL5P22, ENSG00000215440, PAPOLA, EHD3,
SLC30A1, ENSG00000230530, CFAP69, PTGFRN, FRMPD1, ENSG00000235997, RDH5, ATP11B, ENSG00000258571, RPL27A, ENSG00000273270, CDKL2, MOSPD2, MED28-DT, LINC00847, GNRH2, ENSG00000279444, PALLD, AP006295.1, ENSG00000213997, HOOK3, RIN1, SOCS7, HMG20A, ENSG00000254670,
NECAB3, NANS, TLDC2, PELI2, HELZ, AC078889.1, RDH10-AS1, LINC02873, IGLV2-23, AC084782.1, DNAJC6, SNX21, ENSG00000252190, AF106564.1, ENSG00000253133, KAT7, PDXDC2P, TPBG, DUSP7, ENSG00000237436, KLRK1, ENSG00000232259, AC025773.1, AC084809.1, CCL2,
UQCC6, RN7SL612P, GATB, SERAC1, ENSG00000156273, DDX11L5, SBF2-AS1, ZCCHC7, HTR2B, CELF3, EMSY-DT, LSAMP, ENSG00000255568, ARID1A, ENSG00000235058, MIR3171, AC125611.3, SH2D3A, DHH-AS1, POU2F1, STAT3, AC079598.1, STX18, SPATA6, KBTBD3,
ANTKMT, NGLY1, ACBD4, RSPH14, RHCE, CEP20, KMT2E, MAPT, MAPK1IP1L, CAMK2D, BSX, DEF8, HMX2, PHIP, ENSG00000224786, LOC101927687, ENSG00000266149, RBM3, SDHAF3, TAF12, ENSG00000235151, MS4A3, AHCY, SP140, ENSG00000259953,
PARVA, MX2, MIR924, CYP1B1, RNF34, TUBA1B, SELENOV, TOR4A, MTNR1B, ENSG00000259467, MLH3, PEAR1, ERMARD, MAT2B, CDKN2B-AS1, GNPTG, ENSG00000264458, CASP9, TEKT3, SCG3, CSHL1, XPNPEP3, AL390816.2, ENSG00000236318, UBQLN1-AS1,
AC007218.1, AC005100.1, PLEKHM1, EEIG1, AKR1B1, AC020934.2, KLHL5, GNG11, IGLV9-49, EEF1A1P45, MCOLN3, CRAT, UNG, MIR933, PANK2, STX18-AS1, SLC20A1, FLJ13224, RAET1K, ENSG00000254247, ZMYM4, CFAP44, ENSG00000223884, AKT3, PLBD1,
SLX9, AC005695.3, THNSL1, ENTREP2, MCRIP1, HNRNPA2B1, FUCA2, IKZF4, MBTPS2, LOC124904975, AL110505.1, CADPS2, ICMT-DT, CDC42EP3, DSG2, CDH13, FHIP1B, ENSG00000211829, TSPAN8, UXS1, SLC51B, CAMK2N1, SET, SOBP, ENSG00000235060,
AC104985.2, INTS6, LOC100131496, ANXA11, FAM168A, ENSG00000279764, ENSG00000257723, ZNF350, GOLGA8A, MTF2, LARP1B, ENSG00000228782, RPL21P18, AL079343.1, ST8SIA5, ENSG00000267642, ARHGEF16, ZNF799, ENSG00000235280, ZKSCAN3, ENSG00000260498, ENSG00000228548, ALKBH7, MAP2K3, TANGO6,
ENSG00000279699, G3BP1, LINC02323, LINC02261, CMTM7, UBTD1, MIR4654, GRIP2, UBE3A, IPO11, ARF3, NOXA1, KLRG2, LOC105372430, ENSG00000279212, AC008659.1, ENSG00000224666, FBXW10, RPA1, KCNJ8, NIPAL1, AC025437.4, DDX1, RPL31P38, ZRANB3,
RCC2-AS1, AC010327.5, CATSPERG, COP1, ABHD14A-ACY1, DUTP3, TAF4B, ENSG00000250762, ENSG00000233547, GAS2, ENSG00000259003, GP6, PSMD10P3, TG, AZI2, ENSG00000262703, GNAO1-DT, NUDT15, LOC105371734, UFSP2, MIR760, AC010809.3, ENSG00000249421, ENSG00000258957, ABCG1,
VIL1, CCDC8, ZFAND3, CCER1, B4GALT6, RNVU1-2, ENSG00000279771, RNF43, SNX22, PTPRQ, NUP188, HOXA13, AP3M2, ENSG00000258826, SCRN2, AC116351.2, TAC1, FKBP8, ABI1, ENSG00000266575, SLC25A23, CPT1A, IMPA2, SPRED1, MTND5P11,
TTF2, MIR519B, ENSG00000257520, HESX1, RN7SL638P, RGS9, SCUBE1, TNIP2, FADS2, ENSG00000254601, DRAM1, FAT1, LOC105374042, KMT5A, AC008667.4, ENSG00000235361, AC108449.3, UBE3D, DTHD1, TULP1, AK7, ZFYVE27, GLIPR1L1, COPB2, ECEL1P2,
MARK3, GCNT2, ENSG00000260249, CCDC102B, TMEM39B, CASTOR3P, TSGA10IP, ENSG00000259068, BMS1, PLCH1, TIMM17B, LMNB1-DT, LINC00690, AC124016.2, WDR89, AIF1L, EIF4A1, INPP5K, TRAV3, SLC35A3, RNU6-8, THAP9, CASC18, ACSL3, MTR,
CATSPER2P1, TRAJ25, RMDN1, MIR375, SFRP1, PHLPP1, SDCBP2, CDRT15P3, C4orf51, GAL3ST4, MIR99AHG, SP3, LINC02532, ROR1-AS1, PTP4A2, CCDC174, ENSG00000228670, TNNI3K, NKX2-6, NDUFB9, EPHA4, AGA, PSPH, LINC01664, SEPTIN9,
ENSG00000228703, ENSG00000277311, CHCHD4, RCL1, LINC02449, BX640515.1, TMEM266, BMPER, LOC124901990, IDH3A, S1PR1, CIDEA, ANKMY2, RPL7L1, AL358790.1, NMU, RNF138, MEF2C, UBE4B, CCZ1B, PER3, ATF7, AC093904.1, MAP3K20-AS1, AKR1D1,
ACTR6, ENSG00000237528, MIR4497, RPS15AP18, OR8G2P, DHX9, DIXDC1, SERPINA1, KCNH2, PTK6, ZSCAN31, AP2A2, UNC5A, ENSG00000267519, PMP22, KHDC1-AS1, ENSG00000224447, ZNF276, LINC03015, MESTIT1, ENSG00000224063, ENSG00000261553, ENSG00000270419, CHST9, ENSG00000250159,
SLC22A20P, RCOR2, ENSG00000242073, AC073626.1, H2AC20, MYO6, TEN1, GADD45B, ENSG00000256035, AC115102.1, ZNF875, ADCY3, TAF1A, CNTRL, TLE6, FZR1, ARHGEF6, TRMT10A, RERE, CENPU, MIR601, PLA2R1, BCL2L2-PABPN1, CEP164, AP000282.1,
AC073657.1, TRIP10, SENP1, GIPC1, CEP295, UBAC1, LACTB2-AS1, TSLIG3B, LONRF3, PRDM5, CDKN2B, KDF1, MOB4, MIR3665, ATXN7L3B, AC005863.1, CTNNB1, PLXDC1, CCT2, RAB9A, CCDC184, MIR6790, PAPLN, GPR176, TAAR6,
AL451137.2, RNU5B-1, LMAN1L, ENSG00000204860, S100A16, C1orf167, BAZ2A, SOX1-OT, C5orf52, Z95114.4, IGKV3-20, COASY, SPDYA, DENND5B-AS1, ELL2, ATP6V0A1, TOP3B, POLR2F-AS1, WWOX, CHN2, AC073987.1, ENSG00000267325, KIAA2013, LINC01234, LGALS8,
NRXN1-DT, RNF186, NBAS, ENSG00000180071, CARD16, TXNDC11, AL365434.1, ERCC1, ENSG00000249572, AC073314.1, P3H2, RERGL, ENSG00000238049, ELF1, SNORD43, INPP4B, RSPO2, GPNMB, GOLGA4, CACNB4, ADCYAP1, ARPC5, TEX41, GSTA4, GLUD1P3,
LMNB1, ENSG00000224968, KCNN1, DTX3L, THAP9-AS1, HSPA5-DT, VPS72, APLP1, AP003785.1, BMP2K-DT, MIR4307HG, CLDN16, SBK2, EPOR, AL161772.1, LYSET, ADGRG1, ACP2, STAU2, HLTF-AS1, PGAP1, DMTN, CLYBL, DHDH, TMEM82,
PDZRN3, NCBP2, ZNF561, ENSG00000228999, PRR35, RTF2, TSKU-AS1, ENSG00000249249, CTNNA2, DRD1, LINC02643, ENSG00000279694, CUL1, AL137024.1, ENSG00000281311, OSBPL5, ENSG00000281248, AC011468.5, ENSG00000256972, RALBP1, NCKAP5L, MT-ND4, CHEK2, ENSG00000265883, BATF3,
ARAP1, ENSG00000233712, KDM6B, ZBTB7B, THRAP3, EGILA, DNAJA4-DT, AC026367.3, POLH, AL772202.1, PON1, PPP4R4, RPS27AP19, VMA12, VIRMA, PPM1L, SNHG17, AC245519.2, KDM2B, AL031665.2, SCLY, ENSG00000281656, AC106875.2, PTPRD, VDAC2,
MATN4, FHL1P1, CC2D2B, HNF4A-AS1, NCK1-DT, EPB41, SLF1, CFAP300, CTSC, AP002439.1, MGLL, LINC00557, FBXW10B, ENSG00000257065, ERAP1, PDE7B, TOR1A, ENSG00000267737, AL360268.2, OR2I1, CCDC91, ENSG00000261514, EGFR, KCTD10, ENSG00000243766,
EPHA5, ENSG00000253688, GGA1, TTLL1, TRUB2, PHF13, STEAP2, TGFA, CRACR2B, USP45, MIR6720, ENSG00000238042, TMEM190, NECTIN2, PTBP1, TMPRSS15, DIRAS3, DRG2, MIR4322, ZNF664, MIR3189, SAYSD1, RTN2, ITIH4, BTN2A2,
TGILR, CCNC, VWA3A, LCTL, PEA15-AS1, SRP54, LINC01097, SEPTIN7P8, AC018521.3, PTEN, ENSG00000246877, SCN3B, TUBB3, AC084882.1, SEPTIN8, FOXB2, LINC01605, AC095057.2, ACNATP, GSPT2, RPS15AP11, RPL28, AHCYL1, SPEF1, IK,
ENSG00000224647, ZNF487, ENSG00000279450, SLC33A1, LRP12, TCEA2, ENSG00000253125, PLAG1, AL157392.3, ENSG00000229931, TPD52L1, CBFA2T2, DUBR, PDS5B, U47924.2, TPPP, LINC01082, TTC28-AS1, ENSG00000253549, ENSG00000256637, NFKB1, PRR12, ENSG00000267653, SWAP70, ENSG00000276680,
MIR5091, DYM, ST8SIA1, PCBP3, ZMYM1, ZBTB46, TRG-AS1, ENSG00000253390, KIAA1586, PKD2L2, MYOF, SVOP, NFE2, SLC16A6, LINC01446, GTF3C1, YIPF7, LOC127814295, RNU6-282P, PMS2CL, SLC35C1, ZNRD2, DYNLT2B, RMI2, GATAD2A,
RDM1, MIR149, ATOSA, THNSL2, JUN, MACROH2A1, CDK6-AS1, MRPL27, DIPK1A, AP2M1, CUX2, MYPN, LOC105369728, CD19, MIR200C, GABPB2, PCDH17, TOMM40, ENSG00000259595, SPACA9, USP22, ENSG00000223935, VSX2, GNAL, MTCO2P4,
ENSG00000253379, ENSG00000255059, AC015802.4, TASOR2, ACTN1, CCDC34, NUFIP2, ENSG00000245694, CRTAP, AARS2, AEBP1, RASL11B, AL135910.1, ATL1, MIR3664, TP53TG5, C1QTNF1, CDCA7L, ENSG00000266202, TPP1, LDAH, CALM3, AL020994.1, CFAP90, ZFYVE28,
ENSG00000239969, LINC02525, TNRC6C, MIR8056, AC008572.1, MT-ND1, SERTAD3-AS1, GPAT4, SPART-AS1, DOK4, STAT1, AL121944.1, HECW2-AS1, PRSS8, ENSG00000234233, STK11, ENSG00000250523, SSH2, MCUR1, ENSG00000228816, PRICKLE2, ARMCX5, ENSG00000263017, ZNF84, PPP6C,
AC009812.1, DAXX, DTNA-AS1, ACSBG1, LOC105377366, EDIL3, SKA1, KCNQ1-AS1, LRRC71, JSRP1, SLC35B2, GOLGA5, NCKAP5, PUS10, AC006372.2, ENSG00000250061, CACNA1B, MSH5-SAPCD1, DEAF1, MIR17HG, AL031668.1, OXR1, OTULIN-DT, AF124730.1, MAPK6-DT,
ENSG00000234350, Y_RNA, TDRG1, SVIL, LINC02572, PDZRN4, CLUL1, MTF1, AC018926.2, GDPD2, ENSG00000279491, RFESD, MSRB3, ATAD2, AC026691.1, ENSG00000234695, LIMS1-AS1, SEL1L3, LINC01393, MON1A, TEAD4, TRHDE, TMTC2, RNU6-575P, DAZAP2,
PARVG, ENSG00000232874, FBN3, RN7SKP247, NDEL1, SLMAP, C18orf15, MIR3926-2, CD34, ENSG00000165121, GLUL, FUT8, ENSG00000224806, MYBL2, MIR4515, SKOR1-AS1, AC007656.2, TMCC1, LINC02901, LDLRAD4, CDK5RAP2, PRCP, STXBP6, NAPG, ENSG00000259753,
PMS1, LINC02003, DPAGT1, CREBL2, ENSG00000267417, SNX33, CBARP, TAF5, AC005288.1, LINC00706, ENSG00000267383, AC099524.1, SDC2, MAP4K5, LINC02947, ATF3, AC126177.3, LYRM9, AC034223.1, LINC02011, PRKCQ, CATSPERZ, DUSP14, LOC100271832, THOC5,
ZNF521, ENSG00000226478, DNAJB4, LGALS1, RFXANK, SCYL1, LINC01275, PANX2, NEK8, UACA, SLC18A2, ENSG00000233225, ZNF212, ZNF22-AS1, ZFAND6, TNFRSF25, FRG1HP, GRM7-AS3, STK4, LNCATV, RNU5D-1, PKIB, LPGAT1-AS1, AC006449.1, CHST7,
USP28, TRIM41, AP3D1, DALRD3, SELENOOLP, SAXO5, ENSG00000229666, VPS35L, MTX1, LINC02955, PHF10, NT5DC1, FRMPD2, EMC1-AS1, AC087289.2, P2RX2, NEUROG2, TWSG1-DT, MIR6130, ENSG00000256500, BLOC1S6, NEMP1, VPS9D1-AS1, MATN3, PTGES3L,
THG1L, SPTBN1, ENSG00000279446, LINC01391, RN7SL525P, CD46P1, ARRB2, MIR548AL, NABP2, ENSG00000272146, AC092138.2, MIR4456, LAMC1, PLD2, MRPS14, NCOA4, GDF15, ENSG00000235363, SLC39A2, ENSG00000243675, LOC124903670, ENSG00000279951, ENSG00000228620, GAS6, LOXL1,
SYT17, LINC01115, OSGIN1, SLC6A15, DRC2, PAPPA, PEMT, Z99774.1, IAH1, JPH3, ENSG00000224897, MAOB, NLGN4X, CEND1, PIBF1, ENSG00000228393, TRAK2, ACSL4, AC013549.3, POLR1G, C2CD4A, EPS8L1, BMP2, LINC03152, MYEOV,
TLCD2, DPM2, HLTF, ATF2, APOL3, ENSG00000279865, SNX17, GLS2, CYP27A1, ENSG00000238045, CLEC4D, LOC101928924, PLPPR5, ENSG00000251405, SERPINF1, AL353604.1, ATR, SRRM4, C2CD5, ARNT2, LRRTM2, HMOX2, COQ8B, DYNC2I1, CDKN2A,
TYRP1, ENSG00000271380, DAAM2-AS1, PPP1R14C, BCL11A, RFX3, ULK2, AC006504.7, PVT1, AC108673.3, ENSG00000279283, NMNAT3, HTR5A, SLC35B1, ENSG00000254333, DLGAP3, ENSG00000228928, C18orf32, SAMD15, UBAC2-AS1, TET1, COL7A1, ENSG00000265451, CD96, SLFN12,
DCAF17, ENSG00000257847, PITRM1, MITD1, SLC4A8-AS1, PXYLP1, DHX37, MPO, AC013762.1, RNU1-75P, AC015819.2, NSD2, SQSTM1, CHD9NB, GDPGP1, STPG1, HINT2, EXOSC7, CFAP418, TMEM100, ENSG00000249590, NCOR2, KDM4B, MIR7853, C1QBP,
ITFG1, ACAA2, SLC9D1, AC007250.1, SNORA48, PROSER1, TFAP2A, IFNK, MAPK4, LINC01465, ZBTB20, ENSG00000265179, CRLS1, CALCRL, UAP1, IWS1, MED4, KCNH7-AS1, GBX1, GAREM2, AC073050.1, PTOV1-AS1, LOC105376805, PLOD3, ENSG00000260493,
TEFM, LINC02453, ZSWIM7, RBFOX3, HECTD1, DAGLA, LOC101928894, DAPK3, ATP6V0C, ACSL1, MRPL38, TAF1C, TPM3, NBEA, RNU7-20P, PSMB3, GNAS, ENSG00000262560, GHR, CERT1, ENSG00000223866, ENSG00000260018, AL136982.7, ENSG00000239528, FMNL2,
PCAT5, UBXN6, ZNF385B, LINC02443, AC011363.1, ADGRA3P1, LRRC37A3, C1orf216, SLC25A37, PICALM, AC008875.1, FAM50B, SLC36A4, LUC7L, WDR17, R3HDM2-DT, RASGRP4, HLX, NDRG3, AP000692.2, AC090844.2, CLPSL2, SPATA31A6, NRG1, ZNF667,
SMIM45, RPS7, PWWP3A, ASGR1, GYPC, PRRT2, RNU5F-2P, RC3H1-DT, ENSG00000270673, AC011753.2, ENSG00000261208, EEIG2, DNAAF4, CDKL5, THOC6, ZNF221, LPAR4, MAN1C1, NDRG4, ODR4, RAB20, SMARCD3, NAP1L1, H2BC12, ZNF552,
GRIPAP1, TMEM158, BTBD16, AP003393.1, ENPP2, ENSG00000262953, ZNF750, FYB2, LINC01870, CGAS, ENSG00000263787, ENSG00000263212, MED13L, GADL1, ENSG00000226520, AL162394.1, RRAS, ELAPOR2, ITGA2-AS1, DPY19L3-DT, SARM1, SHISA3, PDGFA, CASC9, FBXO22,
NT5C3B, DCAF8, TRAV29DV5, ENSG00000279992, MICU1, PATL1-DT, DGKD, MIR518C, ENSG00000273571, RIBC2, KCNF1, LRRIQ3, MEPCE, CER1, LINC02983, AHI1, SLCO4C1, ENSG00000205971, CHD1, SEPTIN7P13, GPR107, MIR3659HG, TIMP3, AL049874.3, ALOX15,
GTF3C5, AC011595.2, CWC27, ABHD4, LRRK1, GPA33, CIRSR, AL080276.2, RAB37, CHRNA7, AL590483.1, RALGPS2, KIF19, MDS2, ACCS, ID3, EIF2B4, PWP1, CRELD1, NAMPT, KIF27, ATP2B1-AS1, NRDE2, UQCRH, FOXH1,
AC104640.1, AC090589.2, ZNF503-AS1, LOC105371899, NPHP4, AC010401.1, AMER3, SYNE1-AS1, RNU4-49P, AC010201.1, GRIN3A, NUDCD2, RNY1, SIGIRR, STAG2, GPR21, TNK2, PNLIPRP1, BTBD17, LINC01628, MAPKAPK2, HIF3A, JUP, AC127496.5, PCDH8,
FGD6, TLCD1, MIR135B, PKP4-AS1, TMEM63C, RASGRP2, DOCK6, BARHL2, MYRFL, LSG1, AL449423.1, ADAD2, TBK1, MED6, TCF7, SLIT3, ARAP3, ASIC2, RCAN1, ATP6V1FP1, BMX, CLCNKB, AL049555.1, IL18R1, NINJ1,
NTRAS, OPHN1, ZNF320, ENSG00000272523, BZW2, TRABD, PPM1G, OGFOD3, ALPK2, PRM3, AL157834.1, ATP6V0E1P1, IDH1-AS1, HCG20, CHMP6, MIR4482, ENSG00000261348, EIF2S1, SLC19A1, TMIGD3, OR13A1, FN1, DLGAP1, SLC10A2, NT5C2,
RTN4, UBE2L3, SELENOH, PSMD9, ZDHHC20, METTL5, MORC3, PARM1, TFIP11, ARHGAP1, AL035420.3, PSMG2, TM4SF19-AS1, DUSP15, NPHP3-AS1, UBE2B, LINC02741, RBM12, RPSAP62, LETMD1, STRA6, KIAA0232, MRPL4, MSANTD2-AS1, SMIM14-DT,
ZNF436-AS1, CCDC50, MNMIP1, STX16, USP42, DCLRE1C, RPL9P30, AC105390.1, LOC105379327, PHF21B, TEAD1, NPFFR1, CCNI2, ENSG00000227813, BPIFB3, DIS3L2, NDUFB4P2, TPM3P9, BEX3, AC068790.3, DDX12B, TRIM62, ITIH5, BKGD, CCDC117,
PHLDA3, DST, PCP4, KLHL26, ADAM11, THUMPD3-AS1, LINC00327, PCED1B, SYCP2, PPP1R8, FOSL2, WNK2, ARHGAP26-AS1, ENSG00000240454, HDLBP, MTCL1, FAM53A, LDHD, CPVL, CLGN, ENSG00000283224, KATNBL1, AMER1, PRDM16, SOAT1,
ENSG00000265028, SNORD1C, CLEC4GP1, TACR1-AS1, DGCR8, TSPAN32, ENSG00000105889, ENSG00000237990, PUS3, TMCO2, ENSG00000230024, ENSG00000196605, LYPLAL1-DT, CCDC12, ADAM23, MIR3150BHG, ENSG00000253879, MRPS16, POLM, MTFR1L, MFSD6, SDF2L1, AC105935.1, TKT, ENSG00000255517,
RNU6-1231P, LAMB2, PDGFD, HSPB2, ENSG00000277981, ENSG00000254192, TXNIP, MTOR, BPNT2, ACIN1, PIP4K2B, RPL21P2, CEPT1, AP001922.6, ENSG00000265257, ACE2, AC011747.2, ITGA5, LOC101928008, TLX2, ODC1, AC010336.1, ZNF382, PTGS2, ENSG00000256098,
AGBL4-AS1, FLNA, TOX3, TP53BP2, ENSG00000267652, MIR3681HG, ADGRD2, ENSG00000271943, TOGARAM1, LOC107987014, ENSG00000232407, RLIG1, PALM, AC091179.1, CP, ZNF280C, NEO1, RFC1, ADGRA2, ENSG00000249774, ENSG00000279827, RUSC1, YTHDC2, GSK3A, ATP5MC2,
LINC-PINT, TLE5, SLC6A6, CCDC178, LOC101928782, PLEKHA6, DIAPH3, LOC101927914, ENSG00000266913, GEMIN5, ENSG00000230067, LOC102723670, ENSG00000224933, C1orf74, PIR, AC003986.3, ARHGAP6, EGFL8, DIRC3, BRINP3, AC023421.2, MCTP1, BTBD19, AC010618.2, PCDHAC2,
ENSG00000248121, AL122125.1, ABITRAM, MIR602, GNB1, ARHGAP21, AC098934.4, CPLANE1, AC064802.1, CELSR1, PARP16, EPM2A, HRCT1, RNU6-1105P, PRMT1, ZC4H2, FBXL15, ENSG00000255968, DAB2, COLCA1, TMSB4XP4, GLRX3, MT-TW, RN7SL346P, FAM221A,
ESRG, KLHL21, ENSG00000272916, ZC3H8, LOC124903372, ADHFE1, FOSL1, TRIM54, AC112907.1, FAM47E, ENSG00000236514, SACK1D, PIGO, TGFBR3, THUMPD3, PTGR2, SEMA4G, TAF11, ENSG00000258774, SLC7A6OS, WAPL-DT, SUSD6, LOC375196, LINC01944, ENSG00000276179,
MRPL20, ENSG00000234678, IMMP2L, OPN5, SCAI, SNX14, GPM6B, ZSCAN1, ZNF410, SLC4A4, HAVCR1, ENSG00000234457, TLR5, DPY19L4, MEMO1, PRLHR, TNC, MYH7, ZNF565, DUSP18, SIN3A, MIR4734, TEDC1, LOC124900557, NAE1,
ENSG00000256164, LARP7, CUL2, ATP1A4, AC008937.1, NHSL2, APELA, VPS4B, AL512380.2, FLRT2, ENSG00000255376, HOXD10, FAM216A, ZSCAN25, VCAM1, HACD2, ZNF337, ENSG00000279572, ENSG00000256837, TMEM26, MID1IP1, ENSG00000248740, FANCD2, ACVR2B, SANBR,
IGFBP6, TRAV13-2, MTA3, AL121820.2, POLD4, KCNH8, IL4R, FAM171A1, DENND11, PRXL2C, CIAO3, CELF4, BACH2, ZFP37, LYPLA2, ENSG00000228323, PHACTR1, SH3GL1, ENSG00000230910, TIPIN, ENSG00000258636, BCAR3, SLC38A8, PML, TMEM255A,
SNORA80D, CCDC43, DRAM2, NDST2, TGFBRAP1, MT-ND2, ENSG00000197099, TOM1L1, USP24, HAND2-AS1, CCDC163, PTPN12, NIFK-AS1, POPDC3, AQP4-AS1, ENSG00000272562, PDE1A, TMEM184C, METTL3, AC135050.3, MAP4K4, H2AZ1, MIR938, ODAD3, PFN1,
ENSG00000266441, AC025946.1, TM7SF2, LINC02880, PNPLA8, NIPA2, FOXP2, SHANK1, ENSG00000270330, SPPL2A, PNMA8C, TSSK6, UPRT, MTPN, DLGAP2, MIR6737, AC008443.4, TRBV12-4, PLPP5, ACTN1-DT, ALG1, ADAMTS7P4, HGH1, SPATA18, TRIM59-IFT80,
RASGEF1B, CUZD1, RND2, ENSG00000274293, AC105206.1, TCF25, SLC35D1, ANKRD50, CT62, KIF12, EIF3M, FOS, TBC1D23, CCDC141, EXOSC3, ABALON, CDC20, CACNB2, LRP1-AS, PDE3A, AL158211.3, EPN3, SMAD3-AS1, EIF3D, TMEM91,
LINC02055, ZNRF3, ENSG00000249085, C2orf72, KDM7A, NEXN-AS1, RIC8B, FYN, HSPA12A, SCMH1, RAB1A, ALDH1A2, RN7SKP114, HLCS, BMAL2, MIR762HG, RABGAP1L, EYA3, NQO1-DT, RN7SL178P, SEMA4D, ZNF581, PRICKLE1, COL4A2, VEPH1,
LINC02751, ENSG00000227589, MDC1, STYK1, FAM184A, AC079305.1, AC004830.2, WDFY3-AS2, SNAPIN, CETN3, AOC1, CARMIL2P1, AC015722.1, ENSG00000281566, HOXB5, JMJD4, RNF2, CNTNAP5-DT, KLRF2, RNU6-7, MT-TH, SOX5, LINC02473, KCNT1, LAMP1
